# DPPA4

Organism: Homo sapiens
Source: Harmonizome dataset Pathway Commons Protein-Protein Interactions
Set type: interacting protein
Association: protein-protein associations from low-throughput or high-throughput protein-protein interaction data
Measurement: association by data aggregation

developmental pluripotency associated 4.  (NCBI Entrez Gene Database, 55211)

Genes (15):
BTBD2, CRK, DPPA2, EMD, HTT, LDOC1, MAPK6, PLEKHF2, PTPRO, QARS, RPS6KB1, SH3GL1, SH3GL2, SH3GL3, VIM

Link: http://www.ncbi.nlm.nih.gov/gene/55211
